# Prdm2

Organism: Mus musculus
Source: miEAA, miRTarBase mature

microRNAs (6):
- mmu-miR-1843a-3p
- mmu-miR-1896
- mmu-miR-3081-3p
- mmu-miR-342-3p
- mmu-miR-3470b
- mmu-miR-3968
